# liver cirrhosis

Organism: Homo sapiens
Source: Alliance of Genome Resources disease annotations
Evidence codes: IAGP association of genotype and phenotype; IDA direct assay; IEA electronic annotation; IEP expression pattern; IGI genetic interaction; IMP mutant phenotype

Liver disease in which the normal microcirculation, the gross vascular anatomy, and the hepatic architecture have been variably destroyed and altered with fibrous septa surrounding regenerated or regenerating parenchymal nodules.

Associated genes (286):
- TIMP1: marker via orthology, IEA based on Timp1 (Rno)
- GCLC: implicated via orthology, IEA based on Gclc (Rno)
- KDR: marker, IEP PMID:27323788
- MAPK3 (mitogen-activated protein kinase 3): marker via orthology, IEA based on Mapk3 (Rno)
- NR1H4: marker via orthology, IEA based on Nr1h4 (Rno)
- CCN2: marker via orthology, IEA based on Ccn2 (Rno) | implicated via orthology, IEA based on Ccn2 (Rno)
- CYP3A5: marker via orthology, IEA based on Cyp3a9 (Rno)
- AZGP1: marker via orthology, IEA based on Azgp1 (Rno) | marker, IEP PMID:22625427
- TF (transferrin): marker via orthology, IEA based on Tf (Rno)
- SLC6A4: implicated, IAGP PMID:11236836
- MUC2: marker via orthology, IEA based on Muc2 (Rno)
- PLA2G4A: marker via orthology, IEA based on Pla2g4a (Rno)
- GRK2: marker, IEP PMID:23742775; IEP PMID:17256744 | marker via orthology, IEA based on Grk2 (Rno)
- HRAS: marker, IEP PMID:7535324
- ITIH4: marker, IEP PMID:24836184
- PDIA3: marker, IEP PMID:24562544 | marker via orthology, IEA based on Pdia3 (Rno)
- IL1B: marker via orthology, IEA based on Il1b (Rno)
- ASS1: marker via orthology, IEA based on Ass1 (Rno)
- MTOR: marker via orthology, IEA based on Mtor (Rno)
- ANXA1: marker via orthology, IEA based on Anxa1 (Rno)
- ENTPD2: marker, IEP PMID:15651265 | marker via orthology, IEA based on Entpd2 (Rno)
- RBP4: marker via orthology, IEA based on Rbp4 (Rno) | marker, IEP PMID:17337499
- F3: marker, IEP PMID:15946135; IEP PMID:9863491 | implicated via orthology, IEA based on F3 (Rno)
- MET: marker via orthology, IEA based on Met (Rno)
- ARRB2: marker, IEP PMID:17256744 | marker via orthology, IEA based on Arrb2 (Rno)
- CCND2: marker, IEP PMID:33320844
- BAK1: marker via orthology, IEA based on Bak1 (Rno)
- SKIL: marker via orthology, IEA based on Skil (Rno)
- SERPINE1: implicated, IAGP PMID:25987440; IAGP PMID:18685811
- IL33: marker, IEP PMID:31053540
- MIR152: marker, IEP PMID:31258681 | marker via orthology, IEA based on Mir152 (Rno)
- ALB: marker, IEP PMID:23285146 | marker via orthology, IEA based on Alb (Rno)
- CDK4: marker via orthology, IEA based on Cdk4 (Rno)
- EGR1: marker via orthology, IEA based on Egr1 (Rno)
- SOD2: implicated, IAGP PMID:19731237
- ITGB3: implicated, IAGP PMID:18685811
- DBH: marker via orthology, IEA based on Dbh (Rno)
- IGF2: marker, IEP PMID:28650518
- CD38: marker via orthology, IEA based on Cd38 (Rno)
- HTR2B: marker via orthology, IEA based on Htr2b (Rno)
- KLKB1: marker via orthology, IEA based on Klkb1 (Rno)
- HLA-DRB1: implicated, IAGP PMID:11336748
- B2M: marker via orthology, IEA based on B2m (Rno)
- RAD50: implicated via orthology, IEA based on Rad50 (Rno)
- RXRA: implicated, IMP PMID:15566521
- ADM: marker via orthology, IEA based on Adm (Rno)
- ABCB11: implicated, IAGP PMID:29755014
- IGFBP7 (insulin like growth factor binding protein 7): marker via orthology, IEA based on Igfbp7 (Rno)
- WDR35 (WD repeat domain 35): marker via orthology, IEA based on Wdr35 (Rno)
- FGFR4: implicated, IAGP PMID:25860955
- MMP1: implicated via orthology, IEA based on Mmp1 (Rno) | marker via orthology, IEA based on Mmp1 (Rno)
- IL21: marker, IEP PMID:24611989
- LBP: marker via orthology, IEA based on Lbp (Rno) | marker, IEP PMID:33743328
- SPAG9: implicated, IDA PMID:29344208
- HPR (haptoglobin-related protein): marker via orthology, IEA based on Hp (Rno)
- F5: implicated, IAGP PMID:26226452 | marker, IEP PMID:10520855 | marker via orthology, IEA based on F5 (Rno)
- IFNG: implicated, IMP PMID:12389079
- MIR223 (microRNA 223): marker, IEP PMID:25391771; IEP PMID:24595450; IEP PMID:28646120; 1 more
- VDR: implicated, IAGP PMID:30683615; IAGP PMID:30218108
- TULP3: implicated, IAGP
- GDF1: marker, IEP PMID:36268984
- CYP3A7-CYP3A51P: marker via orthology, IEA based on Cyp3a9 (Rno)
- PTGS2: implicated, IMP PMID:29109031
- MIR155: marker, IEP PMID:29420849
- GSTM1: implicated, IAGP PMID:26548378 | marker via orthology, IEA based on Gstm1 (Rno)
- ABCB4: implicated, IAGP PMID:18482588; IAGP PMID:19467940
- CD36: marker, IEP PMID:22648712
- GSTT1: implicated, IAGP PMID:26548378
- THBD: marker via orthology, IEA based on Thbd (Rno)
- ADAMTS13: marker, IEP PMID:16689760
- FOXO1: marker via orthology, IEA based on Foxo1 (Rno)
- MIR200A: marker via orthology, IEA based on Mir200a (Rno)
- IL18BP: marker, IEP PMID:12462332
- IL17RA: marker via orthology, IEA based on Il17ra (Rno)
- KRT8 (keratin 8): implicated, IAGP PMID:11372009 | marker, IEP PMID:15368451
- LGALS3: marker, IEP PMID:16549783 | marker via orthology, IEA based on Lgals3 (Rno)
- IL18: marker, IEP PMID:19740312; IEP PMID:12462332
- HFE (homeostatic iron regulator): implicated, IAGP PMID:27816425
- PARP1: marker, IEP PMID:25755481
- RIDA: implicated via orthology, IEA based on Rida (Rno)
- ITGB6: implicated via orthology, IEA based on Itgb6 (Rno) | marker, IEP PMID:18221819
- IL17F: marker via orthology, IEA based on Il17f (Rno)
- CASP12 (caspase 12 (gene/pseudogene)): marker via orthology, IEA based on Casp12 (Rno)
- MIR122: marker, IEP PMID:27528885
- PECAM1: marker, IEP PMID:22465620
- SERPINA1: implicated, IMP PMID:20522742
- AGER: marker, IEP PMID:22669512 | implicated via orthology, IEA based on Ager (Rno)
- IFNL4: implicated, IAGP PMID:29534310; IAGP PMID:25740255
- SMAD4: marker via orthology, IEA based on Smad4 (Rno)
- KIR3DS1 (killer cell immunoglobulin like receptor, three Ig domains and short cytoplasmic tail 1): implicated, IAGP PMID:17445180; IGI PMID:29032460
- OGG1: marker via orthology, IEA based on Ogg1 (Rno)
- NOS2 (nitric oxide synthase 2): marker via orthology, IEA based on Nos2 (Rno)
- TLR2: implicated via orthology, IEA based on Tlr2 (Rno)
- PDGFB: marker via orthology, IEA based on Pdgfb (Rno)
- SPINT1: marker via orthology, IEA based on Spint1 (Rno)
- PTN: marker via orthology, IEA based on Ptn (Rno)
- PRKN: marker via orthology, IEA based on Prkn (Rno)
- FGG: marker via orthology, IEA based on Fgg (Rno)
- DRD4 (dopamine receptor D4): implicated, IAGP PMID:23298155
- IL27: marker, IEP PMID:22230324
- FAS: marker via orthology, IEA based on Fas (Rno)
- PNPLA3: implicated, IAGP PMID:29674183; IAGP PMID:31377187; IAGP PMID:20648474
- SMAD7: marker, IEP PMID:25602745
- VEGFA: marker, IEP PMID:26627607; IEP PMID:18544126
- HLA-DPA1: implicated, IAGP PMID:10203020
- CENPC: implicated, IDA PMID:25220385
- STAT3: implicated via orthology, IEA based on Stat3 (Rno)
- IL10: implicated via orthology, IEA based on Il10 (Rno) | implicated, IAGP PMID:27660094; IAGP PMID:26909998
- TNF: marker, IEP PMID:19695831 | marker via orthology, IEA based on Tnf (Rno)
- MAP1LC3A: marker, IEP PMID:22895779
- CYP7A1: implicated via orthology, IEA based on Cyp7a1 (Rno)
- SPP1: implicated via orthology, IEA based on Spp1 (Rno)
- ARG1: marker via orthology, IEA based on Arg1 (Rno)
- CCN4 (cellular communication network factor 4): marker via orthology, IEA based on Ccn4 (Rno)
- ANGPT2 (angiopoietin 2): marker via orthology, IEA based on Angpt2 (Rno)
- MUC17: marker via orthology, IEA based on Muc17 (Rno)
- AGT: marker via orthology, IEA based on Agt (Rno)
- AXIN1: marker, IEP PMID:31514071
- IFNL3: implicated, IAGP PMID:23145809
- MTHFR: implicated, IAGP PMID:25987440; IAGP PMID:18685811
- IDUA: marker via orthology, IEA based on Idua (Rno)
- NOS3: implicated via orthology, IEA based on Nos3 (Rno)
- CYP3A4: marker via orthology, IEA based on Cyp3a9 (Rno)
- COL6A2: marker via orthology, IEA based on Col6a2 (Rno)
- LPCAT1 (lysophosphatidylcholine acyltransferase 1): marker via orthology, IEA based on Lpcat1 (Rno)
- ECE1: marker via orthology, IEA based on Ece1 (Rno)
- LEP: implicated via orthology, IEA based on Lep (Rno)
- FLT1: marker via orthology, IEA based on Flt1 (Rno)
- AFP: marker via orthology, IEA based on Afp (Rno)
- PGF: marker, IEP PMID:21520176 | marker via orthology, IEA based on Pgf (Rno)
- VASH1: marker, IEP PMID:24390792 | implicated, IDA PMID:24390792
- BIRC5: marker via orthology, IEA based on Birc5 (Rno)
- JAK2: marker, IEP PMID:26385087 | marker via orthology, IEA based on Jak2 (Rno)
- ADAR (adenosine deaminase RNA specific): implicated, IAGP PMID:29018269
- IRF5: marker, IEP PMID:27942586
- MAS1: marker via orthology, IEA based on Mas1 (Rno)
- GSN: marker via orthology, IEA based on Gsn (Rno)
- PPARG: implicated via orthology, IEA based on Pparg (Rno)
- PKHD1: implicated, IAGP PMID:30507656
- RGS2: marker via orthology, IEA based on Rgs2 (Rno)
- C5: implicated, IAGP PMID:15995705
- APOA1: implicated via orthology, IEA based on Apoa1 (Rno) | marker, IEP PMID:27106140
- AZIN1: implicated, IAGP PMID:21586232; IDA PMID:23291631
- IFNA2: implicated, IDA PMID:7646558
- CYP3A7 (cytochrome P450 family 3 subfamily A member 7): marker via orthology, IEA based on Cyp3a9 (Rno)
- TLR4 (toll like receptor 4): marker via orthology, IEA based on Tlr4 (Rno) | marker, IEP PMID:20006396; IEP PMID:12610323
- KRT18: marker via orthology, IEA based on Krt18 (Rno) | marker, IEP PMID:29023872 | implicated, IAGP PMID:9011570; IAGP
- MFN2: marker via orthology, IEA based on Mfn2 (Rno)
- CCR1: marker, IEP PMID:19280268
- CLDN1: marker via orthology, IEA based on Cldn1 (Rno) | marker, IEP PMID:21620107
- CDK2 (cyclin dependent kinase 2): marker via orthology, IEA based on Cdk2 (Rno)
- GCH1: marker via orthology, IEA based on Gch1 (Rno)
- HP: marker, IEP PMID:21806828 | marker via orthology, IEA based on Hp (Rno)
- MYC: marker, IEP PMID:23770341
- CPEB1: marker, IEP PMID:26627607
- RAMP2: marker via orthology, IEA based on Ramp2 (Rno)
- MIF: marker via orthology, IEA based on Mif (Rno)
- TGFBR2: implicated via orthology, IEA based on Tgfbr2 (Rno)
- PLAUR: marker, IEP PMID:22098627
- LEPR: marker via orthology, IEA based on Lepr (Rno)
- MMP2: marker via orthology, IEA based on Mmp2 (Rno)
- HNF4A: marker, IEP PMID:20876809
- PHKG2: implicated, IAGP PMID:9384616
- DAG1: marker via orthology, IEA based on Dag1 (Rno)
- GPT: marker via orthology, IEA based on Gpt (Rno) | marker, IEP PMID:30665287
- SERPINH1: marker, IEP PMID:24295791; IEP PMID:25111595
- CYGB: implicated via orthology, IEA based on Cygb (Rno)
- MIR193A: marker, IEP PMID:24330766
- CRP: marker, IEP PMID:21806828 | marker via orthology, IEA based on Crp (Rno)
- CSF1R: marker, IEP PMID:26437001
- IL17RC: marker via orthology, IEA based on Il17rc (Rno)
- MIR146A: marker, IEP PMID:25805734; IEP PMID:31086599
- SPARC: implicated via orthology, IEA based on Sparc (Rno)
- COL1A2 (collagen type I alpha 2 chain): marker via orthology, IEA based on Col1a2 (Rno)
- ADIPOQ: marker, IEP PMID:16115302
- UTP4: implicated via orthology, IEA based on UTP4 (Sce)
- TGFB1: marker via orthology, IEA based on Tgfb1 (Rno) | marker, IEP PMID:30686515
- ICAM1: marker via orthology, IEA based on Icam1 (Rno) | implicated, IAGP PMID:18233990
- VCAM1: marker via orthology, IEA based on Vcam1 (Rno)
- CCL7: marker via orthology, IEA based on Ccl7 (Rno)
- NFE2L2: implicated via orthology, IEA based on Nfe2l2 (Rno)
- ACE2: marker via orthology, IEA based on Ace2 (Rno)
- RELA: marker via orthology, IEA based on Rela (Rno)
- MIR21: marker, IEP PMID:30147020 | marker via orthology, IEA based on Mir21 (Rno)
- VWF: marker via orthology, IEA based on Vwf (Rno) | marker, IEP PMID:26972567; IEP PMID:30609442; IEP PMID:31077821; 1 more
- ANP32A: implicated, IDA PMID:19054144
- SERPINC1: implicated, IDA PMID:16124052
- CYP3A43 (cytochrome P450 family 3 subfamily A member 43): marker via orthology, IEA based on Cyp3a9 (Rno)
- REG3A: marker, IEP PMID:10550309
- RELN: marker, IEP PMID:18449964 | marker via orthology, IEA based on Reln (Rno)
- CPS1: marker via orthology, IEA based on Cps1 (Rno)
- GP1BA: marker, IEP PMID:31851564
- EDN1: marker via orthology, IEA based on Edn1 (Rno)
- MIR126: marker, IEP PMID:22574900
- CXCL8 (C-X-C motif chemokine ligand 8): marker, IEP PMID:21731723
- TFPI: implicated, IDA PMID:23841464
- PLAT: implicated via orthology, IEA based on Plat (Rno)
- FGFR1: implicated via orthology, IEA based on Fgfr1 (Rno)
- NQO1: implicated via orthology, IEA based on Nqo1 (Rno)
- ADRB2: marker via orthology, IEA based on Adrb2 (Rno)
- MMP13: implicated via orthology, IEA based on Mmp13 (Rno)
- PLAU: implicated via orthology, IEA based on Plau (Rno) | implicated, IMP PMID:16958060
- GFAP: marker via orthology, IEA based on Gfap (Rno)
- EGFR: marker, IEP PMID:28650518
- PTK2 (protein tyrosine kinase 2): marker via orthology, IEA based on Ptk2 (Rno)
- BCL2: marker via orthology, IEA based on Bcl2 (Rno)
- CREB1: implicated via orthology, IEA based on Creb1 (Rno)
- MT-CYB: marker via orthology, IEA based on Mt-cyb (Rno)
- FN1: implicated via orthology, IEA based on Fn1 (Rno)
- CTLA4: implicated, IAGP PMID:18049163
- CCL2: marker via orthology, IEA based on Ccl2 (Rno) | implicated, IMP PMID:15492853
- TERT: marker via orthology, IEA based on Tert (Rno)
- HMOX1: implicated via orthology, IEA based on Hmox1 (Rno)
- VEGFC: marker, IEP PMID:18544126
- SMO: implicated via orthology, IEA based on Smo (Rno)
- RHOA: marker via orthology, IEA based on Rhoa (Rno)
- HLA-DQB1: implicated, IAGP PMID:11336748
- PDCD10: marker, IEP PMID:32186778
- SLC12A3: marker via orthology, IEA based on Slc12a3 (Rno)
- FOCAD: implicated via orthology, IEA based on focad (Dre)
- ENPP2: marker via orthology, IEA based on Enpp2 (Rno)
- MIR17: marker via orthology, IEA based on Mir17 (Rno)
- TGFB2 (transforming growth factor beta 2): marker, IEP PMID:30686515
- ARG2: marker via orthology, IEA based on Arg2 (Rno)
- MIR145: marker via orthology, IEA based on Mir145 (Rno) | marker, IEP PMID:27289031
- KCNN4: marker via orthology, IEA based on Kcnn4 (Rno)
- IL6: marker via orthology, IEA based on Il6 (Rno)
- LPCAT2: marker via orthology, IEA based on Lpcat2 (Rno)
- ADRB3: marker via orthology, IEA based on Adrb3 (Rno)
- SMAD3: marker via orthology, IEA based on Smad3 (Rno)
- MPO: implicated, IAGP PMID:19731237
- PDGFRB: implicated via orthology, IEA based on Pdgfrb (Rno)
- FBN1: marker via orthology, IEA based on Fbn1 (Rno)
- ALAD: marker via orthology, IEA based on Alad (Rno) | marker, IEP PMID:6848403
- F2: marker, IEP PMID:29768734; IEP PMID:15726661; IEP PMID:9863491
- OTC: marker via orthology, IEA based on Otc (Rno)
- ACE: marker, IEP PMID:29085215; IEP PMID:21290180 | marker via orthology, IEA based on Ace (Rno) | implicated, IAGP PMID:19456900
- PDGFD: marker via orthology, IEA based on Pdgfd (Rno)
- NPPB: marker, IEP PMID:9350073; IEP PMID:23940514
- IL2 (interleukin 2): marker via orthology, IEA based on Il2 (Rno)
- TLR3: implicated, IAGP PMID:26024592
- PDGFRA (platelet derived growth factor receptor alpha): implicated via orthology, IEA based on Pdgfra (Rno)
- GGT1 (gamma-glutamyltransferase 1): marker, IEP PMID:25254524; IEP PMID:27793641; IEP PMID:15997630
- IGF1: implicated, IDA PMID:16434425 | marker via orthology, IEA based on Igf1 (Rno)
- GHR: marker via orthology, IEA based on Ghr (Rno)
- GLI3: marker, IEP PMID:32319630
- MAPK1: marker via orthology, IEA based on Mapk1 (Rno)
- FUBP1: marker, IEP PMID:25995247
- ACTA2: marker via orthology, IEA based on Acta2 (Rno)
- ACVR2A: marker via orthology, IEA based on Acvr2a (Rno)
- PIK3CG: implicated via orthology, IEA based on Pik3cg (Rno)
- IGF1R: implicated, IAGP PMID:24758241 | marker via orthology, IEA based on Igf1r (Rno)
- ELN: marker via orthology, IEA based on Eln (Rno)
- MBL2: implicated, IAGP PMID:20570631; IAGP PMID:26857650
- ANGPT1: marker via orthology, IEA based on Angpt1 (Rno)
- SELP: marker via orthology, IEA based on Selp (Rno)
- GOLM1: marker, IEP PMID:21140449
- PROS1: marker via orthology, IEA based on Pros1 (Rno)
- COL1A1: marker via orthology, IEA based on Col1a1 (Rno)
- STAT5A: implicated via orthology, IEA based on Stat5a (Rno)
- THPO: marker, IEP PMID:9794189
- XRCC1: implicated, IAGP PMID:29935355; IAGP PMID:23454624; IAGP PMID:24018491
- FAH: implicated via orthology, IEA based on Fah (Rno)
- CDH1: marker via orthology, IEA based on Cdh1 (Rno)
- AKAP12: marker via orthology, IEA based on Akap12 (Rno)
- ADRB1: marker via orthology, IEA based on Adrb1 (Rno)
- DNMT1: marker via orthology, IEA based on Dnmt1 (Rno)
- GPC3: marker, IEP PMID:28801286
- SMAD1: marker via orthology, IEA based on Smad1 (Rno)
- TH: marker via orthology, IEA based on Th (Rno)
- DDC: marker via orthology, IEA based on Ddc (Rno)
- MIR30A: marker, IEP PMID:29587268 | implicated via orthology, IEA based on Mir30a (Rno)
- CD163: marker, IEP PMID:26339412; IEP PMID:24623375
- IL17A: marker via orthology, IEA based on Il17a (Rno)
- VIM (vimentin): marker via orthology, IEA based on Vim (Rno)
- MMP3: marker via orthology, IEA based on Mmp3 (Rno)
- CCL5: implicated, IAGP PMID:20978355 | marker, IEP PMID:20978355; IEP PMID:28011329
- TGFBR1: implicated, IMP PMID:15723089 | implicated via orthology, IEA based on Tgfbr1 (Rno)
- HLA-DQA1: implicated, IAGP PMID:23321320; IAGP PMID:17845309
- GLUL: marker, IEP PMID:30950843
- CXCL10: marker, IEP PMID:11418676; IEP PMID:29105936; IEP PMID:28067328
- GSTA4: implicated via orthology, IEA based on Gsta4 (Rno)
- BECN1: marker, IEP PMID:22895779
- CPEB4: marker, IEP PMID:26627607
- BMP4: marker via orthology, IEA based on Bmp4 (Rno)
- PDXK: marker via orthology, IEA based on Pdxk (Rno)

Shown not to apply (2):
- ACE : not implicated, IAGP PMID:26681055
- IL10 : not implicated, IAGP PMID:27660094; IAGP PMID:26909998

Further genes annotated to more specific terms (52):
- FOXP3 (forkhead box P3)
- CA1 (carbonic anhydrase 1)
- PPARGC1A (PPARG coactivator 1 alpha)
- HHIP (hedgehog interacting protein)
- GABRG2 (gamma-aminobutyric acid type A receptor subunit gamma2)
- ACTG2 (actin gamma 2, smooth muscle)
- IL12RB1 (interleukin 12 receptor subunit beta 1)
- TLR9 (toll like receptor 9)
- ALPP (alkaline phosphatase, placental)
- CNP (2',3'-cyclic nucleotide 3' phosphodiesterase)
- SLCO1C1 (solute carrier organic anion transporter family member 1C1)
- ALPL (alkaline phosphatase, biomineralization associated)
- CDKN1A (cyclin dependent kinase inhibitor 1A)
- C3 (complement C3)
- ROCK2 (Rho associated coiled-coil containing protein kinase 2)
- CA2 (carbonic anhydrase 2)
- ALDH2 (aldehyde dehydrogenase 2 family member)
- FABP2 (fatty acid binding protein 2)
- SLCO1A2 (solute carrier organic anion transporter family member 1A2)
- IL10RA (interleukin 10 receptor subunit alpha)
- NR1D1 (nuclear receptor subfamily 1 group D member 1)
- ALPI (alkaline phosphatase, intestinal)
- MAP3K14 (mitogen-activated protein kinase kinase kinase 14)
- SERPINF1 (serpin family F member 1)
- DNASE1 (deoxyribonuclease 1)
- LBR (lamin B receptor)
- CD68 (CD68 molecule)
- NUP62 (nucleoporin 62)
- ZC3H12A (zinc finger CCCH-type containing 12A)
- ALPG (alkaline phosphatase, germ cell)
- TG (thyroglobulin)
- POLG (DNA polymerase gamma, catalytic subunit)
- MMP9 (matrix metallopeptidase 9)
- PDE5A (phosphodiesterase 5A)
- HAMP (hepcidin antimicrobial peptide)
- SELL (selectin L)
- ABCA1 (ATP binding cassette subfamily A member 1)
- NR3C1 (nuclear receptor subfamily 3 group C member 1)
- REN (renin)
- MSN (moesin)
- AQP4 (aquaporin 4)
- IL12A (interleukin 12A)
- STAT4 (signal transducer and activator of transcription 4)
- CENPB (centromere protein B)
- CD14 (CD14 molecule)
- DDR1 (discoidin domain receptor tyrosine kinase 1)
- DDR2 (discoidin domain receptor tyrosine kinase 2)
- ABCC2 (ATP binding cassette subfamily C member 2)
- CYP2E1 (cytochrome P450 family 2 subfamily E member 1)
- IL4 (interleukin 4)
- SLC30A10 (solute carrier family 30 member 10)
- RPS6KB1 (ribosomal protein S6 kinase B1)

Identifier: DOID:5082
Synonyms: cirrhosis; cirrhosis of liver; hepatic cirrhoses; Hepatic Cirrhosis; Hepatic Fibrosis; liver cirrhoses
Parent terms: is a liver disease; is a Fibrosis
Child terms with annotated genes: Alpers-Huttenlocher syndrome (2); hypermanganesemia with dystonia 1 (1); primary biliary cholangitis (81); alcoholic liver cirrhosis (29)
